positive regulation of heparan sulfate proteoglycan biosynthetic process
Homo sapiens, miEAA, miRPathDB GO Biological process mature

microRNAs (1):
hsa-miR-130b-3p
